NHLH1 (nescient helix-loop-helix 1)
Homo sapiens, ChEA3 tissue library, fibroblast

Content: genes co-expressed with the factor in samples of this tissue

Co-expressed genes (300):
AC005722.4, RBPJP5, MTATP6P9, AC008694.2, RP11-629O4.1, PGAM1P9, RP11-8H2.1, NF1P11, MTND2P33, RP13-93L13.1, CTD-2299I21.1, AC117947.1, SAP18P3, CTD-3214H19.16, RP5-1119A7.11, RP11-232L2.1, AC009961.5, MRPS21P2, KCTD9P1, RPL21P9, EEF1B2P5, MTND2P21, RP11-96J19.1, MTHFD2P7, MTND2P5,
RPL7P39, CTD-2046J7.1, RBM43P1, RP3-508D13.1, CTAGE10P, API5P1, LAMTOR3P1, PAICSP5, LINC03041, RP4-631H13.5, RP11-436J20.1, RP11-569G9.7, RP11-12D5.5, BMP3, DNAJA1P5, OSTCP4, SLC28A3, RP11-292K15.2, RP11-158N24.1, THAP12P3, TUBBP8, CROCCP4, RP11-673E1.3, ANP32D, RP11-98E6.1,
RP11-325O24.1, PPP1R1C, RPS3AP50, LRRK2, RP11-57K17.1, AC008280.3, CTC-499B15.1, RPL23AP86, ELOCP21, GAPDHP27, GLRX3P2, DIRC1, CTSLP4, RP11-125A15.3, MTHFD2P4, RP5-828K20.1, RP6-186E3.1, ALG1L15P, RPLP0P11, RP11-429H5.1, RPL23AP96, SSU72P1, NDUFB4P12, TMEM88, CDC27P2,
APOOP5, ATP5F1CP1, CTSLP6, TLE1P1, ARL14EPL, GNAT1, MTND2P19, STX8P1, FBXO34, RPS4XP20, RP11-1378G18.1, ZNF454, RP11-219H23.1, RP11-1046B16.1, MTND2P13, RPL9P31, RP11-454H13.1, TCP1P1, BRMS1L, RP11-438P9.2, RP11-195C7.2, RPL23AP29, GS1-259H13.13, GAPDHP20, BTF3P14,
RPL23AP93, RP11-120B7.1, WDR53, RP11-598P20.5, SOX30, PSAT1P3, AC005017.2, RP11-118D22.3, RPSAP10, MRPS16P2, NME2P1, RP11-259P15.4, ADGRF5P1, MAP6D1, RP11-115A15.2, RP11-174E22.2, RP11-400K9.2, AC006538.4, RPL7P30, RPSAP57, NPM1P47, RP11-42D20.1, CETN4P, RP11-251G23.2, RPL21P43,
CATSPERE, IL33, RP11-332L8.1, EEF1GP4, ATP5MC1P4, RP4-777O23.3, RPL12P37, UBE2Q2P10, RP11-692C23.1, NOL8P1, MRPL3P1, CCDC192, RPL23AP1, ASNSP4, RP11-316E14.2, NACAP5, MICE, TTC36, RP11-108F13.2, RPL7P51, RP11-249L21.4, RPL37P3, CTD-2518G19.1, RP11-400K9.1, RAP1BP3,
RP11-471G13.2, RP1-6P5.2, RP5-1021I20.4, FBXO45, RP11-56H16.1, NBPF13P, TPI1P3, RPL23AP38, QNG1, RP11-372K20.1, BMS1P9, RPS23P3, RP11-314A20.1, OLA1P1, RPLP0P7, ATP6V1G1P7, RPS4XP18, RPL23AP61, TAC1, GHRL, HNRNPA1P64, RPL7P24, UBBP5, KB-1683C8.1, RP11-409C19.2,
RPL29P22, ARHGAP6, RP11-6C10.1, PCDHA13, COX6A1P3, RP11-83M16.3, HNRNPCP6, RP11-747H12.5, CTSL3P, RP4-799P18.5, PRPH2, CTAGE13P, C6orf136, YWHAEP5, RP11-745A24.2, INHCAP, SCGB2A2, RP11-692N5.2, FICD, GAPDHP74, RP11-414C16.1, RP11-710M11.1, GAPDHP24, RPL7P8, ZNF564,
PSMD12P1, RP11-69L16.3, RPL23AP74, TESC, AHCYP5, RPS4XP19, AC005251.3, CLEC14A, RPL35P1, CHUK, RPL17P2, NUPR2, NUDT16, JRKL, MTND5P13, C1QTNF9B, MRPS21P3, SESTD1, KB-1205A7.1, PCDHB3, ZSCAN21, TUBB1P1, RPSAP40, EBLN2, RPL23P10,
GMPPA, EIF4ENIF1, AFTPH, PCCA, SAR1AP4, LAMTOR5P1, CCNG1P1, NUDT16L2P, RP11-432B6.3, RPS3AP4, EXOC1, LILRA6, AC000095.9, PMS2P3, TAF9B, FHP1, RP11-8P13.1, FTLP14, HCG27, USP51, GAPDHP28, RPSAP52, RP11-131O15.2, CELA3B, RP11-522B15.6,
ELOCP29, RP11-435F13.2, RIBC1, RPL7P12, TSPAN2, RPL31P33, ABC7-42391500H16.4, TVP23B, RP11-254A17.1, GAPDHP19, RP5-878I13.1, SPMIP6, SLC30A10, RPL23AP84, RPL21P2, RP4-730K3.3, HOXA10-HOXA9, ACTP1, JOSD1, RP11-560I19.2, RPSAP5, AMY2A, ATL1, RP11-416L21.2, CTD-3145H4.1,
RPL7P38, LDHBP2, KLF7P1, RP11-119H12.1, RPSAP51, RPS18P9, LSM3P3, RP4-570O12.2, TMEM184C, CYB5AP4, MGAM2, BMS1P7, RPS4XP15, RP11-2G17.1, CFAP96, ZNF112, RP13-39P12.2, SPZ1, MTND4LP5, RPL7AP58, AC112198.1, RPL6P7, RP11-415K20.1, GTF2F2P2, RP11-692E14.1
